Organism: Homo sapiens
Source: Enrichr library DisGeNET
Set type: genes associated with a disease
Resource: https://www.disgenet.org

Genes (14):
- ABHD5 (abhydrolase domain containing 5, lysophosphatidic acid acyltransferase)
- AGK (acylglycerol kinase)
- ANO10 (anoctamin 10)
- CCND1 (cyclin D1)
- CD40LG (CD40 ligand)
- CDKN2A (cyclin dependent kinase inhibitor 2A)
- CPT2 (carnitine palmitoyltransferase 2)
- ESR1 (estrogen receptor 1)
- MDM2 (MDM2 proto-oncogene)
- PDGFRB (platelet derived growth factor receptor beta)
- PEMT (phosphatidylethanolamine N-methyltransferase)
- PLIN1 (perilipin 1)
- PLIN2 (perilipin 2)
- PNPLA2 (patatin like domain 2, triacylglycerol lipase)

Set: Triglyceride storage disease with ichthyosis
